Phenotype: helical cuticle
Species: Caenorhabditis elegans
Database: WormBase phenotype annotations
Description: Animals exhibit a helically twisted cuticle. In practice the degree of twisting is measured as the number of helical twists the alae make about anterior/posterior axis of the animal.
Identifier: WBPhenotype:0001516
Parent terms: is a cuticle morphology variant

Genes whose perturbation gives this phenotype (11):
- dpy-2 (Cuticle collagen dpy-2): (allele) WBPaper00000465
- dpy-3 (Nematode cuticle collagen N-terminal domain-containing protein): (allele) WBPaper00000465
- dpy-7 (Cuticle collagen dpy-7): (allele) WBPaper00000465
- dpy-8 (Nematode cuticle collagen N-terminal domain-containing protein): (allele) WBPaper00000465
- rol-1 (Nematode cuticle collagen N-terminal domain-containing protein): (allele) WBPaper00000465
- rol-3 (Protein roller-3): (allele) WBPaper00000465
- rol-6 (Cuticle collagen rol-6): (allele) WBPaper00000465
- sqt-1 (Cuticle collagen sqt-1): (allele) WBPaper00000465
- sqt-2 (Nematode cuticle collagen N-terminal domain-containing protein): (allele) WBPaper00000465
- sqt-3 (Collagen triple helix repeat protein;Cuticle collagen 1): (allele) WBPaper00000465
- T14B4.19 (Tantalus domain-containing protein): (allele) WBPaper00000465
